Organism: Homo sapiens
Source: ChEA3 tissue library, lung
Content: genes co-expressed with the factor in samples of this tissue

Co-expressed genes (300):
RP11-325K19.2, OR5M3, VTI1BP3, SLC5A4P1, POU1F1, WASF4P, SEPTIN7P4, RP11-815D16.1, RP5-981L23.2, AC007908.1, AC015922.7, RP11-348M3.6, OR1C1, RAP1BP2, CNN2P3, CALM1P2, RP11-423F24.3, MTCO3P24, GJA8, MAPK6P4, RP11-589C21.2, C1DP2, DEFB122, CTD-2384B9.1, TMA16P1,
GMCL1P2, RPL37AP8, RP3-514P16.1, GPR88, DEFB132, CDC14C, STRCP1, IFNA20P, GTF2A1L, TRBV20OR9-2, IFNA13, AKR1C5P, HJV, LA16C-60G3.6, FAM194C, CLUHP10, RFPL3, HIGD1AP14, TRIM49B, VN1R81P, RP11-1082I11.2, SKP1P3, CATSPER4, HMGN1P3, RAB41,
RP11-725G5.3, OR14C36, OR4K8P, KLF7P1, C1orf105, ZFYVE9P1, RP11-160C18.2, RP1-102E24.6, RP11-606P2.1, HMGB1P29, RP4-657E11.10, GNAT2, SVOPL, RP4-631H13.5, VN2R1P, IL9, SEMG1, NODAL, ASS1P2, RP11-746P2.6, RPL15P4, RP11-445P17.5, CTD-2613O8.1, KRT8P26, LONRF2P2,
RP11-344N17.9, SNX18P5, RP11-342M1.6, FAM8A6P, TMEM89, OR11H2, AC090954.5, MTND4P5, SPZ1, OR7E160P, PCBP2P3, LYPLA1P1, FMO10P, RP11-344N17.11, USP17L27, USP17L28, USP17L29, USP17L30, FATE1, RPSAP68, OR2T6, SSX8P, RP11-534I8.1, RP11-534P19.1, RP11-88L20.1,
MAPRE1P3, MTND1P28, OR5T3, PDHA2, RP11-959I15.1, C11orf40, RP11-468N14.5, AC136352.1, LIPT1P1, ZSWIM5P3, RP11-282M24.1, GLUD1P9, CICP13, AC005255.6, C1QL1P1, SLC20A1P3, RP11-179G8.1, C16orf78, KRTAP25-1, MTND3P13, PCNAP1, RP4-591B8.3, MTND5P35, CYCSP10, HIRAP1,
FABP3P2, RP11-382M14.1, NDUFS5P4, RP11-768G3.1, ABCD1P2, ZNF646P1, AP000403.3, OR2R1P, MAGEE2, CTBP2P2, RP11-501H19.2, RP11-16P20.2, CKS1BP5, RP11-696L21.2, RPL5P27, PIGPP4, RP11-168P6.2, TRIM60P15, OR51L1, BTF3P14, MRPS15P1, ABCB10P3, FAM24A, CTD-2014B16.1, RP3-431A14.4,
OR2AP1, RP11-402P6.2, KYNUP2, MARK2P13, RP11-128A6.3, RP11-309P22.1, MED15P8, FTHL17, ABHD17AP9, RAG2, AC018892.9, OR11I1P, RP11-564C4.4, RP11-182E14.1, RP11-366M4.19, SLC34A1, RP11-626K17.5, RP11-777B9.4, CH17-184J24.1, CTA-253N17.1, OR5BB1P, B3GALNT2P1, SAGE3P, RP11-368N21.1, IQCF4P,
OR6C3, GAS2L1P1, UQCRC2P1, RP11-126O22.9, KLK15, RP11-107C16.2, OR6B3, RP11-420K14.3, RPL7AP25, AC104131.1, RPL32P35, CBX1P3, WARS1P1, USP17L4, AC027124.2, RP11-1042B17.2, IFNA16, P2RY10BP, AC073850.6, RP11-314A15.3, RP11-560G2.2, FAM231C, AC019185.2, MARK2P4, THEMIS3P,
KRT125P, KRTAP9-12P, HNRNPA1P9, GFRA4, OPN1MW3, RP11-399F4.1, HSD3BP2, CEACAMP1, KCTD9P6, KRT18P40, AC018880.1, PRR35, IGHV1OR15-3, LRRC8D, ACTL9, RPL19P18, PPIAP17, NUTF2P7, BCAS2P1, TPM3P3, RP11-59D5__B.3, CTB-31N19.2, FOLH1B, TXNDC2, RP11-973N13.2,
CTD-2008P7.6, PSKH2, OR4K15, OR4F7P, RP1-140K8.3, ARMC8P1, TSSK1A, SNRPD2P2, RP11-433P17.1, RPL35P6, UCMA, ACTG1P24, GUCY2F, KIF3C, OR2AG1, MTND4P27, CHORDC2P, FEM1AP2, AC092638.1, OR10G6, SMIM23, RP11-419M24.1, VN2R3P, OR4Q1P, RP11-365D23.4,
AC115283.1, OR52A5, RNF152P1, ATP5MGP5, GUCY2GP, F13A1, RP11-1281K21.1, RP11-467I20.5, OFD1P18Y, OR8G2P, RP11-2L13.1, RPS27P12, AC105443.2, USP17L24, USP17L25, USP17L26, AC115617.2, LYZL2, DEFB131A, RP11-371E8.2, XXBAC-B33L19.10, RP11-613E4.5, RP4-724P12.2, RP11-349A22.3, CHCHD2P1,
AC104308.2, OR4C7P, RP11-372K20.1, SDCBP2P1, RP11-667M19.5, OR13A1, MIOXP1, KRT18P54, FOXD4L6, OR4C1P, RP11-317P15.6, CUBNP2, HNRNPA1P11, RP11-536P16.4, MEP1B, RP11-186O14.7, NLRP14, TMEM174, CTD-2372A4.1, FTLP4, OR7E115P, H4C10P, SPATA31F2P, ST13P18, PRAMEF34P

Transcription factor: HSFX1 (heat shock transcription factor family, X-linked 1)
